Gene list: PMC6880099-mmc1.docx-0-Table S1 Protein Targets Of 6-OHDA-PEG3-yne Identified By Mass Spectrometry 1 PEG3
Species: Homo sapiens
Database: Enrichr library Rummagene transcription factors
Study: PMC6880099
Set type: gene sets mined from supplementary tables of open-access papers
Resource: https://rummagene.com/

Genes (112):
SLC1A4, CLIP1, RAB1A, EHD3, PAK3, SNX1, EIF1B, HDAC2, PUF60, TRIR, TMOD2, TPD52, SET, EXOC8, RALA, TTC5, CSN3, PPM1A, SNX3, SCN2A, FXYD6, DNPEP, TYRP1, PCBP3, PEA15,
L1CAM, TRNT1, RRAGC, FYN, AP1B1, VAMP3, HYOU1, SATB2, DCPS, HMGN5, PBX1, ISCA1, BAG5, IFT22, SNX12, GNA11, BNIP1, RAB6B, SRPRB, RAB30, TRIM2, VAMP4, ATP5PF, TPM4, HAGH,
APEX1, PEX19, SETSIP, BCAS2, KIFAP3, SYN2, MCU, RAC3, AMPH, RAB1C, CBX5, H2AC25, HSD17B10, RAB4A, CUL3, PRDX6, CYB5A, DDA1, FXYD6P3, CAB39, JUND, PYCR2, LIN7C, BCAP31, MTX1,
PPP4R2, PMVK, GOLM2, COPE, SRRT, NOP58, RHEB, RAB4B, SYNRG, LMAN2, HDGF, WDR1, SFPQ, EDIL3, LMNB2, TNPO2, FLOT2, SNRPD3, ATOX1, ABI2, RAB8B, NMT2, MLEC, ATP4A, RAB3B,
RAB10, NCALD, RAB1B, BCL7A, PGM1, CSN2, CTSA, ERP29, GSPT2, PRDX4, HNRNPM, KIF5B
